Organism: Homo sapiens
Source: ChEA3 tissue library, skin
Content: genes co-expressed with the factor in samples of this tissue

Co-expressed genes (300):
SPATA4, SHOX, LLNLF-187D8.1, PDE11A, SIX3, HIF3A, KIAA1210, PCDHB1, CNR2, GDPGP1, RP11-44M6.3, MS4A10, CACNA1A, SLC60A2P1, PCNX2, TRIM72, LRRC37A, PPM1N, SULT1A1, SCUBE1, RP11-453N3.7, RP4-569D19.5, RP5-994D16.11, CTD-3093M3.1, CTC-281M20.3,
RP11-856M7.7, RP6-14C6.3, HMGN1P14, RP5-1021I20.7, RP11-32D4.1, KCNJ3, RP11-147B8.2, TRAPPC2P8, USP9YP23, CTD-2057D4.2, RP11-1437A8.2, AC005042.1, AC006499.9, AC008622.1, AC009121.1, AC011380.1, AC012363.1, AC016734.1, AC018902.1, AC022210.1, AC026449.1, AC055866.1, AC063956.1, AC063956.2, AC069499.1,
AC073130.2, AC104581.1, AC105009.1, AL138751.1, AL158839.1, AL162426.1, AL356135.1, AP001888.1, CH17-184J24.2, CH17-184J24.3, CH17-184J24.4, CH17-220P3.1, CH17-220P3.2, CH17-220P3.3, CR759815.1, CR847794.1, CT476828.15, CT476828.7, CT476828.8, GU182339.6, GU182343.5, GU182351.11, GU182354.3, GU182354.5, GU182358.3,
IGHD1-1, IGHD1-14, IGHD1-20, IGHD1-26, IGHD1-7, IGHD1OR15-1A, IGHD1OR15-1B, IGHD2-21, IGHD4-11, IGHD4-17, IGHD4-23, IGHD4-4, IGHD4OR15-4A, IGHD4OR15-4B, IGHD5-12, IGHD5-18, IGHD5-24, IGHD5-5, IGHD5OR15-5A, IGHD5OR15-5B, IGHD6-13, IGHD6-19, IGHD6-25, IGHD6-6, IGHD7-27,
IGHV1OR16-2, IGHVIII-22-2, REXO1L10P, RP1-66C13.2, RP11-145M9.2, RP11-147B8.3, RP11-157B13.10, RP11-23E10.5, RP11-324E6.8, RP11-32B5.4, RP11-483E23.12, RP11-536P16.11, RP6-166C19.17, RP6-166C19.18, RP6-166C19.20, RP6-166C19.23, SPDYE13, TRBD1, TRDD1, TRDD2, TRDD3, USP9YP24, VN1R105P, WI2-1043J20.1, XXBAC-BCX105G6.11,
REXO1L9P, NMTRS-TGA3-1, RP11-395E19.5, AC010518.3, RP11-468N14.8, ELOCP10, ELOCP34, RP11-76H14.5, RP11-586K12.5, IGHVII-67-1, TRIM60P10Y, ELOCP12, ELOCP6, IGHD3OR15-3A, IGHD3OR15-3B, RP4-655C5.7, RP11-529J17.5, USP9YP16, DNAJC19P2, RP11-413N13.1, IGHVIII-26-1, AC006445.1, CTD-3216D2.4, AC008641.1, GU182352.6,
AL049872.1, IGHVIII-67-3, USP9YP33, RP11-475F14.1, RAB9AP5, RP11-726G23.8, LL22NC03-102D1.16, RP11-390C19.1, AC010518.2, RP11-5C23.4, RP11-598G2.1, RP1-81D8.6, TSPY24P, RP11-373F14.1, GU182338.2, RP11-144A16.5, GU182353.5, NUP210P2, SLC25A1P2, TSPY16P, IGHVIII-67-2, UBDP1, RP11-5K16.3, IGLV3-31, RP11-536C10.22,
IGHVIII-25-1, IGLVI-42, AC007967.2, IGLVVII-41-1, TSPY23P, KRT18P53, RP11-373F14.2, RP11-27G13.5, GNG5P1, AC098784.1, XXBAC-B33L19.10, WI2-2221J1.1, CH17-223I5.10, GU182343.7, AC137675.1, RP1-37N7.7, AC017019.1, AC126407.1, AC097463.2, IGHVIII-5-1, USP9YP35, AC009892.2, PNPLA4P1, AC053503.2, AC010154.2,
RP11-536C10.17, AL135842.1, RPS28P1, RP11-148O7.2, AC137527.2, IGHVII-65-1, LA16C-60G3.5, IGHVII-53-1, RP11-317O24.3, RP11-586K12.7, CRYGGP, MRPS18BP1, CT476828.1, CT476828.10, CT476828.12, CT476828.13, CT476828.14, CT476828.16, CT476828.17, CT476828.18, CT476828.19, CT476828.2, CT476828.23, CT476828.24, CT476828.25,
CT476828.3, CT476828.4, CT476828.6, CT476828.9, YWHAEP2, RP11-507A3.1, RP11-284H12.1, RP6-166C19.12, RP6-166C19.13, RP6-166C19.15, RP6-166C19.19, RP6-166C19.21, ELOCP9, AL133475.1, FGFR3P1, RP4-608O15.4, MRPS16P3, RP11-272G22.1, RP1-207H1.2, RP11-370P15.1, USP9YP12, AC005176.3, RP11-269M20.2, KRTAP9-10P, IGHVIII-47-1,
IGHD3-22, RP11-1118M6.2, IGHD2OR15-2A, IGHD2OR15-2B, RP11-483E23.10, RP11-483E23.5, RP11-548K12.11, IGHV8-51-1, TRDJ1, RP11-677O4.5, CDY19P, RBMY1KP, TSPY14P, DBET, IGHV3-50, RP11-5P18.11, CYP3A137P, RP11-578F21.13, RP5-1114G22.1, USP9YP18, IGHVII-62-1, AC005176.1, RP11-536C10.15, MTND5P22, AC010655.1,
RP11-56L13.6, DASS-397D15.5, RP11-139F9.1, RP11-626K17.2, USP9YP36, RP11-192I24.1, RP11-528M18.3, RP11-429G17.2, RP11-100N3.2, TSPY18P, TSPY19P, ELOCP13, AF196972.10, RPL34P29, RP11-44I10.5, RP11-463J7.1, AC024361.1, KB-1582A10.2, IGHVII-40-1, RP6-166C19.16, RP11-359P14.3, RP11-651H2.1, LA16C-2F2.5, IGKV3-34, CTC-575C13.3

Transcription factor: ARID3A (AT-rich interaction domain 3A)
